double-stranded RNA binding
Macaca mulatta, Gene Ontology annotations

Binding to double-stranded RNA.

Identifier: GO:0003725
Synonyms: dsRNA binding
Parent terms: is a RNA binding
Aspect: molecular function
Evidence codes: IBA biological aspect of ancestor; IEA electronic annotation; ISS sequence or structural similarity

Genes annotated directly (2):
- TLR3 (toll like receptor 3): enables, IBA; IEA; ISS
- OAS1 (2'-5'-oligoadenylate synthetase 1): enables, IEA; IBA; ISS

Genes annotated directly: enables, IEA; IBA (8):
STAU2, SIDT2, ILF3, PRKRIP1, RIGI, OAS3, TARBP2, DGCR8

Genes annotated directly: enables, IBA (12):
- ADAD1 (adenosine deaminase domain containing 1)
- PRKRA (protein activator of interferon induced protein kinase EIF2AK2)
- ADAR (adenosine deaminase RNA specific)
- DDX60L (DExD/H-box 60 like)
- A0A1D5Q913
- ZFR2 (zinc finger RNA binding protein 2)
- ADARB2 (adenosine deaminase RNA specific B2 (inactive))
- STAU1 (staufen double-stranded RNA binding protein 1)
- ADAD2 (adenosine deaminase domain containing 2)
- A0A5F7ZI87
- ZFR (zinc finger RNA binding protein)
- ADARB1 (adenosine deaminase RNA specific B1)

Genes annotated directly: enables, IEA (38):
- ACTN1 (actinin alpha 1)
- AGO1 (argonaute RISC component 1)
- AGO2 (argonaute RISC catalytic component 2)
- AGO3 (argonaute RISC catalytic component 3)
- AGO4 (argonaute RISC component 4)
- CLTC (clathrin heavy chain)
- DDX1 (DEAD-box helicase 1)
- DDX21 (DExD-box helicase 21)
- DHX15 (DEAH-box helicase 15)
- DHX30 (DExH-box helicase 30)
- DHX35 (DEAH-box helicase 35)
- DHX36 (DEAH-box helicase 36)
- DHX9 (DExH-box helicase 9)
- DICER1 (dicer 1, ribonuclease III)
- DUS2 (dihydrouridine synthase 2)
- EIF2AK2 (eukaryotic translation initiation factor 2 alpha kinase 2)
- EIF4A1 (eukaryotic translation initiation factor 4A1)
- ELAVL1 (ELAV like RNA binding protein 1)
- HNRNPU (heterogeneous nuclear ribonucleoprotein U)
- HSP90AB1 (heat shock protein 90 alpha family class B member 1)
- ILF2 (interleukin enhancer binding factor 2)
- LSM14A (LSM14A mRNA processing body assembly factor)
- MBNL1 (muscleblind like splicing regulator 1)
- MRPL44 (mitochondrial ribosomal protein L44)
- MSN (moesin)
- MTDH (metadherin)
- MYH4 (myosin heavy chain 4)
- NLRP1 (NLR family pyrin domain containing 1)
- RFTN1 (raftlin, lipid raft linker 1)
- SLC3A2 (solute carrier family 3 member 2)
- SUPV3L1 (Suv3 like RNA helicase)
- TFRC (transferrin receptor)
- TLR7 (toll like receptor 7)
- TLR8 (toll like receptor 8)
- VIM (vimentin)
- WHR1 (winged helix repair factor 1)
- YRDC (yrdC N6-threonylcarbamoyltransferase domain containing)
- ZNF346 (zinc finger protein 346)

Genes annotated directly: enables, IBA; IEA (10):
- APTX (aprataxin)
- DDX60 (DExD/H-box helicase 60)
- DHX33 (DEAH-box helicase 33)
- DHX58 (DExH-box helicase 58)
- OAS2 (2'-5'-oligoadenylate synthetase 2)
- OASL (2'-5'-oligoadenylate synthetase like)
- RC3H1 (ring finger and CCCH-type domains 1)
- RC3H2 (ring finger and CCCH-type domains 2)
- SIDT1 (SID1 transmembrane family member 1)
- STRBP (spermatid perinuclear RNA binding protein)
